Transcription factor: ZNF550 (zinc finger protein 550)
Species: Homo sapiens
Database: ChEA3 tissue library, lung
Content: genes co-expressed with the factor in samples of this tissue

Co-expressed genes (300):
RP11-23J9.6, RPL23AP34, BMS1P4, CTD-2285G11.1, PFN1P4, MRPL35P3, RP11-508N22.9, RP11-403I13.4, RP11-84A14.6, IFITM4P, FAM25BP, DEFB109B, AC131097.4, RP11-741G21.1, GPR79P, XX-FW81066F1.2, COX7BP2, NIPA2P1, CCL27, RP13-210D15.4, RP3-511B24.5, CLDN34, TRIM26BP, OR6U2P, RP11-131M6.1,
BCRP1, RP11-402G3.5, AC055876.1, LGALS9DP, CYP4A26P, BMS1P7, RP11-672F9.1, CTC-312O10.2, RP11-613H2.1, OR7E101P, PDZK1P1, OR5BK1P, RP11-15B24.3, RP11-23J9.7, RP11-690I21.3, AC010642.2, RP13-228J13.10, RP11-586K12.13, RP11-481L19.3, AC090774.2, FXYD6-FXYD2, HCG22, GS1-124K5.8, GRIFIN, BMS1P21,
RP11-343C2.9, CDRT15, RP11-727A23.8, AC005779.2, RP11-481L19.2, RP11-100G15.12, CCDC196, PTP4A1P6, OR52H2P, AC007272.3, RP11-346J10.2, AC009120.3, ENPP7P5, FAM74A3, SPINK7, RP11-551L14.8, REG3G, RP11-848G14.2, FAM25A, RP11-477J21.2, RP11-1281K21.2, RP11-403I13.9, ADAM21, OR10AB1P, OR2A42,
RPS21P4, AC007283.4, RP1-172H20.4, PFN1P8, RP5-937E21.8, OR5E1P, KRT18P60, AC073464.7, AC004381.8, FAM238A, CSPG4P5, AC018804.6, WASHC2FP, MED28P8, OR8T1P, RP11-752G15.4, AL450992.6, GPAA1P1, OR5BT1P, RP11-274B21.13, OR5BA1P, RP11-644F5.15, CTC-250P20.2, RP11-303G3.6, RP11-123K3.4,
RP11-605P22.1, RP13-210D15.9, AQP2, YTHDF3, OR2A1, PLGLA, ETDB, ENPP7P7, OR52V1P, PFN1P6, ACSM5P1, RP11-402G3.3, SMURF2P1, OR6E1P, RP11-382B18.5, RP13-644M16.4, RP11-113C12.4, KRT8P47, BP-2171C21.2, AGAP13P, RP11-392E22.5, RP11-368M16.7, VENTXP6, RP11-192N10.2, NUP210P3,
OOSP1, GOLGA8M, RP11-166N6.3, ENPP7P4, PCBP2P1, RP11-369J21.13, RHOXF1P1, AC243587.1, HMGN2P5, PFN1P3, LY6L, TUBA3E, PGBD4P3, C14orf180, SIGLEC22P, FAM151A, RP11-505K9.4, AC093063.2, PPP1R2P4, RP11-645C24.4, BMS1P3, TSSK2, OR56B4, AC073135.8, CICP6,
PLGLB2, RP11-576N17.3, CTD-2313N18.7, RPSAP41, RP11-403P17.5, RP11-231C14.6, PDE4DIPP4, RP11-506K19.1, RP5-1173I20.1, RP11-343C2.7, RP11-27I1.4, RP11-322N21.2, RP11-157L3.6, MYH7, STRIP1, RP11-141C7.2, RP11-1280N14.3, KRTAP5-2, HMGN2P35, HMGN2P28, TDH, RNF186, AC213203.1, CTD-2649C14.1, SPATA20P1,
IGHE, DPPA2P4, RSU1P3, CSNK2A3, PARGP1, CYP4F25P, CDRT15P1, ULK4P2, RP11-702H23.2, RP11-182J1.14, UGT2B10, RP11-686G8.1, CH17-385C13.2, HMGN2P38, ZNF512, ANKRD62P1, FAM91A1, ACKR5, TAS2R12P, TMED11P, AL365273.1, TSSK1B, RP11-74M13.5, CYP2G1P, AC018735.1,
MRPS6P2, PRR13P1, AC092835.2, C5orf67, AC027682.1, DEFB109A, TRGV1, GKN3P, RP11-986G18.3, RP11-250H24.2, BTNL10P, DPYS, ZNF705A, HCG27, SAPCD1, RP11-295P9.13, AC114737.3, RP11-1305N21.3, LINC02881, CTC-527H23.1, MBL3P, RP4-614O4.11, RP4-665N4.4, RP11-266K4.1, RPL23AP51,
CLCP1, AP005242.1, ANKRD18CP, VPS11, AC023908.1, RP11-795F19.5, CR848007.2, CTD-2547E10.6, ZFP90, AC005041.11, RP11-346M5.1, PPP1R2P6, RP11-50E11.2, AC007389.1, RP11-106M3.2, FAM86FP, NT5C1B, RP11-340E6.1, DPPA2P3, TUBA3D, CASP8AP2, ALX3, UBE2Q2P11, UGT2B17, DFFBP1,
PPP1R2, SNX18P26, AC005822.1, RP11-404P21.9, HSD3BP5, RBBP4P2, RP11-213G2.1, IRF5P1, ZDHHC4P1, DEFB109D, ZBTB45P1, SMIM10L2B, RP11-574E24.3, RP11-353N4.5, RP11-697N18.3, OR2A4, PGAM2, CASP1P2, SVIL2P, OR56A7P, RP11-184J23.2, TPBGL, RP11-206L10.8, AC144568.4, RP11-440I14.4,
TNNI3K, GCSHP3, DRICH1, RP3-465N24.5, INS-IGF2, RP11-192I24.1, RNF2P1, MYOT, FAM91A3P, RP11-495P10.10, GPR146, RP11-342A23.1, ENPP7P14, TMED6, CLEC19A, BPIFB9P, GJA9, MEI4, SPTLC1P1, CSPG4P13, RP11-474N8.9, NUTF2P3, HNRNPA1P62, SUGT1P2, RP11-322E11.6
